Organism: Xenopus laevis
Source: Alliance of Genome Resources disease annotations
Evidence codes: IEA electronic annotation

Associated genes (1):
- pgap3.L (post-GPI attachment to proteins 3 L homeolog): implicated via orthology, IEA based on PGAP3 (Hsa)

Disease: hyperphosphatasia with impaired intellectual development syndrome 4
A hyperphosphatasia with impaired intellectual development syndrome that has material basis in homozygous or compound heterozygous mutation in the PGAP3 gene on chromosome 17q12.
Identifier: DOID:0070436
Synonyms: glycosylphosphatidylinositol biosynthesis defect 10; glycosylphosphatidylinositol biosynthesis defect 62; GPIBD10; GPIBD62; HPMRS4; HYPERPHOSPHATASIA WITH INTELLECTUAL DISABILITY SYNDROME 4
Parent terms: is a hyperphosphatasia with impaired intellectual development syndrome; is a Glycosylphosphatidylinositol Deficiency
